Organism: Homo sapiens
Source: Human Phenotype Ontology gene annotations

Genes with this phenotype in their diseases (1):
- OTC: ornithine carbamoyltransferase deficiency (OMIM:311250)

Phenotype: Reduced hepatic ornithine transcarbamylase activity
Activity or concentration of ornithine transcarbamylase in the liver below the lower limit of normal.
Identifier: HP:6000334
Parent terms: is a Abnormal liver enzyme activity or concentration
